Organism: Homo sapiens
Source: ChEA3 tissue library, endocrine glands
Content: genes co-expressed with the factor in samples of this tissue

Co-expressed genes (300):
ZNF44, ZNF136, AMD1, ZNF433, TAF9, RBL1, SOCS4, MAGEA12, NUP58, MCM7, CSAG1, ZNF441, RP11-1070B7.2, ZNF394, ZNF887P, ZNF625-ZNF20, NCR3LG1, NPAT, ZNF680P1, ZNF35, CYCS, RP4-814D15.1, ARHGAP5, KRT18P54, GPNMB,
CTD-2561J22.2, AKAP9, HDGFL1, ZBTB11, HRK, RP11-330M2.4, AC004980.10, VMA21, ODC1, RALGAPA1P1, MTND4P32, RAB8B, MAGEC2, ZNF844, SRPK2, GAPVD1, MAGEA2B, AC073091.2, HACD2, XRCC2, ATAD5, MKLN1, RP11-959I15.1, VCX3A, VCX3B,
ZNF367, RP11-30H9.1, SHOX2, THAP12P3, DYRK3, SEPTIN7P6, XRCC3, FAM111B, RBM24, STRIP2, RP11-272L13.4, CFHR3, PAGE2, ZNF776, ZNF627, RRAGD, SUCLA2P2, MYH13, PPM1AP1, INSYN2A, HBP1, PTGS2, IFRD1, PAGE5, YWHAG,
ADAM20, ZSCAN22, ZNF443, TET1P1, ARRDC3, MAGEA1, GPR3, LAMP2, IL23R, MAGEA10, MAGEA2, FBXO33, RP11-1070B7.3, FERMT2, PNP, MTND5P26, CTDSPL2, NUP153, OR2W6P, CCNH, KLHL26, ATAD2, CTD-2540L5.9, SGPP1, CHD1,
WDR49, CENPQ, ZNF878, PMS2P3, USP36, REV3L, RP11-753G20.2, CSAG4, TMEM38B, PDE12, NEU1, ZNF317, OR2L1P, BAZ1B, DNTTIP2, AC002429.5, NBPF26, HASPIN, CXADR, SLC19A2, ATP6V1D, EZH2, DTL, NUFIP2, MTPN,
YES1, CTBP2P8, ZNF350, ZNF484, RP3-407E4.4, HMGB1P14, LIN54, CEND1, YRDC, RCOR1, ZNF473, RP11-1012A1.7, RHOQP1, CEP152, SLC39A14, KLHL11, PKN2, RPRD1B, NDUFB8P1, ULBP3, M6PR, TFRC, NAMPTP1, SMURF1, GCNT1P2,
RAD17P2, HELLS, AC004980.7, PEX13, VDAC1P12, EIF4A2P2, CD70, RPL21P121, CTD-2114J12.1, BAG4, LCORL, FRAT2, PVR, C4orf46, PPP1R12A, ZNF365, ZNF530, RP11-225N10.3, RHEB, RBBP4, MAGEA3, VGF, CCNE2, RRN3, RPL23AP30,
ARL5B, C9orf153, ISL2, RASAL2, PSEN1, HIF1A, FANCB, CDC25A, DUTP2, MAP3K13, MRPL32, CRYZP1, HEPACAM2, BRI3, CDK2, RP11-272L13.2, RLF, SAR1A, CTB-152G17.5, TBL2, PPP1R15A, HAUS2, HOXA11, CELF1, TUBB2A,
RBM15, ADM, ONECUT2, ZNF410, ADCY8, MEX3B, MTCYBP32, GNG12, RP11-39C10.1, RP1-106C24.1, UFM1, RP3-406C18.2, AHR, SDCBP, HES4, EAF1, CXCL2, GARRE1, PHB1P12, RNF138, RP11-393I2.2, BRAF, EYA3, RP11-235P11.1, AC018463.4,
TICRR, ZFYVE1, RP11-18B3.2, ZNF442, SERPINB2, DNAJB9, EGFL6, RP11-173G21.1, TNFAIP6, AC009517.2, E2F1, BRPF1, MMP16, USP37, KRTAP19-1, WNT16, WDR76, ZNF398, RPL7AP65, MTATP6P19, LAMTOR3, ZNF146, COX6A1P2, ZNF649, AC002075.3,
LBP, EREG, CCDC43, EIF4EP1, SNRNP40, PNRC2, ZBTB10, OR2B6, KLHL15, ZNF695, YTHDF2, ZNF644, KLF10, OR2B2, ZNF682, OTOGL, CTC-429C10.7, TIPARP, OR2W2P, HAPLN1, ZNF700, C2orf66, HNRNPA1P29, RPS15AP16, GUCY2F,
VCPKMT, SLC6A8, MAGEA9B, ARF1P3, EPHA5, LSMEM1, PSMD8, CNTRL, HNRNPCP7, ZNF324, FSTL5, ALKBH1, PDHA1P1, CRLF3, ADAM21, RP11-767N6.2, MRPS18BP2, RP11-673E1.3, ILRUN, B3GNT5, PAXBP1, ZNF292, AC006539.3, THAP1, SLC2A8

Transcription factor: ZNF14 (zinc finger protein 14)
